TG(15:0/18:1(11Z)/20:3(5Z,8Z,11Z))
Homo sapiens, Harmonizome dataset HMDB Metabolites of Enzymes

Link: http://www.hmdb.ca/metabolites/HMDB43232
Set type: metabolite
Association: protein-metabolite associations by manual literature curation
Measurement: association by literature curation

Genes (34):
- PNLIPRP1 (pancreatic lipase related protein 1)
- LPL (lipoprotein lipase)
- LIPA (lipase A, lysosomal acid type)
- APOA4 (apolipoprotein A4)
- LIPF (lipase F, gastric type)
- PNLIPRP2 (pancreatic lipase related protein 2 (gene/pseudogene))
- SLC27A1 (solute carrier family 27 member 1)
- CETP (cholesteryl ester transfer protein)
- CES1 (carboxylesterase 1)
- DGAT1 (diacylglycerol O-acyltransferase 1)
- MOGAT1 (monoacylglycerol O-acyltransferase 1)
- MOGAT3 (monoacylglycerol O-acyltransferase 3)
- APOC3 (apolipoprotein C3)
- APOA5 (apolipoprotein A5)
- CEL (carboxyl ester lipase)
- CPT1B (carnitine palmitoyltransferase 1B)
- P4HB (prolyl 4-hydroxylase subunit beta)
- MOGAT2 (monoacylglycerol O-acyltransferase 2)
- CPT1A (carnitine palmitoyltransferase 1A)
- PNLIP (pancreatic lipase)
- PNPLA4 (patatin like domain 4, phospholipase and triacylglycerol lipase)
- LIPE (lipase E, hormone sensitive type)
- APOB (apolipoprotein B)
- PLB1 (phospholipase B1)
- MTTP (microsomal triglyceride transfer protein)
- CD36 (CD36 molecule (CD36 blood group))
- DGAT2 (diacylglycerol O-acyltransferase 2)
- LIPC (lipase C, hepatic type)
- APOA1 (apolipoprotein A1)
- MGLL (monoglyceride lipase)
- PNPLA3 (patatin like domain 3, 1-acylglycerol-3-phosphate O-acyltransferase)
- LIPG (lipase G, endothelial type)
- APOE (apolipoprotein E)
- CPT2 (carnitine palmitoyltransferase 2)
